microRNA set: GTPBP10
Species: Homo sapiens
Database: miEAA, miRTarBase mature

microRNAs (62):
hsa-miR-1234-3p, hsa-miR-1245a, hsa-miR-1245b-3p, hsa-miR-1247-3p, hsa-miR-1281, hsa-miR-1304-3p, hsa-miR-1827, hsa-miR-18a-3p, hsa-miR-1913, hsa-miR-1976, hsa-miR-216a-5p, hsa-miR-219b-3p, hsa-miR-29a-5p, hsa-miR-302f, hsa-miR-3149, hsa-miR-323b-5p, hsa-miR-324-3p, hsa-miR-339-5p, hsa-miR-378a-5p, hsa-miR-3909, hsa-miR-3929, hsa-miR-410-5p, hsa-miR-411-5p, hsa-miR-4279, hsa-miR-4290,
hsa-miR-4478, hsa-miR-4485-5p, hsa-miR-4649-3p, hsa-miR-4667-3p, hsa-miR-4691-5p, hsa-miR-4722-5p, hsa-miR-4768-3p, hsa-miR-4772-3p, hsa-miR-4787-3p, hsa-miR-485-5p, hsa-miR-494-5p, hsa-miR-498-5p, hsa-miR-5193, hsa-miR-5683, hsa-miR-6513-3p, hsa-miR-665, hsa-miR-6736-3p, hsa-miR-6746-5p, hsa-miR-6753-5p, hsa-miR-6755-3p, hsa-miR-6771-5p, hsa-miR-6778-3p, hsa-miR-6787-3p, hsa-miR-6790-3p, hsa-miR-6792-3p,
hsa-miR-6808-5p, hsa-miR-6821-3p, hsa-miR-6852-3p, hsa-miR-6872-3p, hsa-miR-6884-5p, hsa-miR-6890-3p, hsa-miR-6893-5p, hsa-miR-7107-5p, hsa-miR-7113-5p, hsa-miR-7160-5p, hsa-miR-8079, hsa-miR-940
